# Glucocorticoid deficiency familial

Organism: Homo sapiens
Source: Enrichr library Rare Diseases GeneRIF ARCHS4 Predictions
Set type: genes associated with a disease
Resource: https://www.ncbi.nlm.nih.gov/gene/about-generif

Genes (200):
ABCA6, ABCA8, ACACB, ADCY7, AFF1, AGER, AHNAK, AKAP13, AKNA, ALAS1, ALDH2, ALDH3A2, ALPK1, AOC3, AOX1, APBB1IP, APOL6, ARAP1, ARHGAP30, ATM, AVPR1A, B4GALNT2, BIRC6, C2CD2, C4B,
C7, CCDC69, CD302, CD53, CD74, CFLAR, CIITA, CIMIP2B, COBLL1, COQ8A, CPEB4, CTSH, CYB561A3, CYB5R4, CYP11A1, CYP11B1, CYP17A1, CYP21A2, CYTH1, DDX17, DENND4A, DHCR24, DNM2, DOCK10, DOCK11,
DOCK2, DOCK8, EHBP1L1, ERAP1, ESYT2, FAM241A, FAM53B, FCGR2C, FDX1, FDXR, FGD2, FKBP5, FMO2, FNBP1, FOSL2, FOXO4, FREM2, FRK, GASK1B, GNRHR, GNS, GRAMD1B, H6PD, HCLS1, HERC1,
HIPK3, HLA-A, HLA-DMA, HLA-DMB, HLA-DOA, HLA-DPA1, HLA-DPB1, HLA-DQA1, HLA-DRA, HLA-DRB3, HLA-E, HPGD, HSD3B2, HTT, IKZF1, IKZF3, IL21R, ITGA9, ITPR2, ITSN2, KCNK3, KCNQ1, KDM2A, KLF13, KYNU,
LAPTM5, LCP1, LDLR, LIMD1, LNPEP, LSP1, LY75, LYN, LYVE1, MACF1, MAP3K5, MBD2, MBNL1, MC2R, MDFIC, MYCBP2, MYO1G, MYO7A, MYO9B, NCKAP1L, NLRC5, NR5A1, NRK, PARP14, PCGF5,
PCNX1, PDGFD, PIK3CG, PIK3R6, PLD1, PLEKHA2, PLXDC2, PRKCH, PSD4, PTK2B, PTPN6, PTPRC, RAP1A, RAPGEF1, RBM47, REL, RIC1, RNF169, RNF213, RREB1, RUNX3, SAMHD1, SCARB1, SFT2D2, SH3BP5,
SLC23A2, SLC40A1, SLC8B1, SMARCA2, SMG1, SNX1, SOAT1, SP1, SP100, SPG11, SPN, SPTBN1, SSH2, STAR, STAT5B, STAT6, STEAP4, STK4, SULT1B1, SULT2A1, SUN2, SYK, SYNE3, TACC1, TBC1D2B,
TBC1D4, TEP1, TFEB, TGFBR3, THEMIS2, TLN1, TNFRSF14, TNS1, TNXA, TNXB, TRAPPC10, TRIM22, TRIP12, TTC7A, UBR4, USP24, UTRN, VPS13C, VPS13D, WDFY4, WDR26, WIPF1, XAF1, XRN1, ZFYVE26
